Organism: Homo sapiens
Source: miEAA, TransmiR Transcription factors precursor

microRNAs (317):
hsa-mir-4655, hsa-mir-4715, hsa-mir-5702, hsa-mir-4731, hsa-mir-3130-1, hsa-mir-7848, hsa-mir-93, hsa-mir-30e, hsa-mir-101-2, hsa-mir-4709, hsa-mir-133a-2, hsa-mir-1302-3, hsa-mir-3161, hsa-mir-4641, hsa-mir-6124, hsa-mir-5584, hsa-mir-103a-2, hsa-mir-139, hsa-mir-4659a, hsa-mir-4435-2, hsa-mir-8087, hsa-mir-521-2, hsa-mir-6868, hsa-mir-21, hsa-mir-135a-1,
hsa-mir-545, hsa-mir-4726, hsa-mir-6133, hsa-mir-10395, hsa-mir-4638, hsa-mir-3909, hsa-mir-186, hsa-mir-27b, hsa-mir-3164, hsa-mir-520d, hsa-mir-449c, hsa-mir-3120, hsa-mir-3127, hsa-mir-4765, hsa-mir-3119-1, hsa-mir-34a, hsa-mir-554, hsa-mir-612, hsa-mir-7851, hsa-mir-23c, hsa-mir-27a, hsa-mir-4804, hsa-mir-142, hsa-mir-4772, hsa-mir-6771,
hsa-mir-1302-11, hsa-mir-583, hsa-mir-23b, hsa-mir-1-2, hsa-mir-133a-1, hsa-mir-378e, hsa-mir-9986, hsa-mir-4779, hsa-mir-6815, hsa-mir-6833, hsa-mir-1256, hsa-mir-3133, hsa-mir-365a, hsa-mir-7850, hsa-mir-22, hsa-mir-6818, hsa-mir-3939, hsa-mir-6742, hsa-mir-3680-2, hsa-mir-32, hsa-mir-5191, hsa-mir-1179, hsa-mir-12118, hsa-mir-4794, hsa-mir-1468,
hsa-mir-6866, hsa-mir-4742, hsa-mir-3128, hsa-mir-4734, hsa-mir-517b, hsa-mir-6129, hsa-mir-1302-5, hsa-mir-10526, hsa-mir-324, hsa-mir-4764, hsa-mir-1296, hsa-mir-3917, hsa-mir-449a, hsa-mir-570, hsa-mir-4642, hsa-mir-148a, hsa-mir-148b, hsa-mir-10a, hsa-mir-6796, hsa-mir-1913, hsa-mir-379, hsa-mir-4716, hsa-mir-6780a, hsa-mir-504, hsa-mir-6746,
hsa-mir-4750, hsa-mir-124-2, hsa-mir-663a, hsa-mir-4647, hsa-mir-6744, hsa-mir-9898, hsa-mir-141, hsa-mir-6766, hsa-mir-6728, hsa-mir-5087, hsa-mir-6779, hsa-mir-6759, hsa-mir-8088, hsa-mir-4511, hsa-mir-6762, hsa-mir-6503, hsa-mir-374a, hsa-mir-3675, hsa-mir-636, hsa-mir-4504, hsa-mir-593, hsa-mir-3169, hsa-mir-1245a, hsa-mir-3662, hsa-mir-3622b,
hsa-mir-564, hsa-mir-100, hsa-mir-4435-1, hsa-mir-548a-1, hsa-mir-6131, hsa-mir-621, hsa-mir-3200, hsa-mir-1178, hsa-mir-125b-1, hsa-mir-553, hsa-mir-4317, hsa-mir-548ac, hsa-mir-548q, hsa-mir-486-2, hsa-mir-4683, hsa-mir-29b-2, hsa-mir-421, hsa-mir-4657, hsa-mir-4496, hsa-mir-125b-2, hsa-mir-6513, hsa-mir-4636, hsa-mir-449b, hsa-mir-6074, hsa-mir-580,
hsa-mir-4506, hsa-mir-146a, hsa-mir-609, hsa-mir-3680-1, hsa-mir-6787, hsa-mir-548u, hsa-mir-6856, hsa-mir-1257, hsa-mir-4744, hsa-mir-4503, hsa-mir-4664, hsa-mir-6809, hsa-mir-4531, hsa-mir-5004, hsa-mir-33a, hsa-mir-4271, hsa-mir-620, hsa-mir-30c-1, hsa-mir-6504, hsa-mir-4495, hsa-mir-6721, hsa-mir-3198-1, hsa-mir-7515, hsa-mir-1302-2, hsa-mir-1203,
hsa-mir-185, hsa-mir-6506, hsa-mir-4696, hsa-mir-29c, hsa-mir-2117, hsa-mir-3648-2, hsa-mir-548v, hsa-mir-25, hsa-mir-4787, hsa-mir-3926-2, hsa-mir-8073, hsa-mir-4484, hsa-mir-4685, hsa-mir-4434, hsa-mir-934, hsa-mir-374b, hsa-mir-4433b, hsa-mir-619, hsa-mir-1285-1, hsa-mir-3667, hsa-mir-4315-1, hsa-mir-24-2, hsa-mir-4295, hsa-mir-675, hsa-mir-200c,
hsa-mir-4795, hsa-mir-6843, hsa-mir-7846, hsa-mir-885, hsa-mir-761, hsa-mir-591, hsa-mir-4782, hsa-mir-106b, hsa-mir-135b, hsa-mir-6516, hsa-let-7a-2, hsa-mir-155, hsa-mir-5706, hsa-mir-4268, hsa-mir-4307, hsa-mir-140, hsa-mir-582, hsa-mir-4458, hsa-mir-5585, hsa-mir-12124, hsa-mir-6738, hsa-mir-4318, hsa-mir-6081, hsa-mir-5695, hsa-mir-6854,
hsa-mir-548s, hsa-mir-6875, hsa-mir-4766, hsa-mir-7976, hsa-mir-23a, hsa-mir-7157, hsa-mir-1302-9, hsa-mir-6084, hsa-mir-4261, hsa-mir-6825, hsa-mir-6769b, hsa-mir-3926-1, hsa-mir-3606, hsa-mir-4293, hsa-mir-10396a, hsa-mir-4452, hsa-mir-4521, hsa-mir-326, hsa-mir-6512, hsa-mir-12113, hsa-mir-10522, hsa-mir-873, hsa-mir-378a, hsa-mir-1180, hsa-mir-4710,
hsa-mir-6073, hsa-mir-4755, hsa-mir-876, hsa-mir-760, hsa-mir-486-1, hsa-mir-4727, hsa-mir-6830, hsa-mir-2278, hsa-mir-6735, hsa-mir-1303, hsa-mir-484, hsa-mir-4485, hsa-mir-649, hsa-mir-3691, hsa-mir-6859-1, hsa-mir-942, hsa-mir-548m, hsa-mir-5700, hsa-mir-3142, hsa-mir-4745, hsa-mir-4329, hsa-mir-3129, hsa-mir-4677, hsa-mir-639, hsa-mir-4480,
hsa-mir-12136, hsa-mir-3682, hsa-mir-6510, hsa-mir-1304, hsa-mir-3688-2, hsa-mir-7-2, hsa-mir-6715b, hsa-mir-4758, hsa-mir-6847, hsa-mir-6128, hsa-mir-3910-1, hsa-mir-3924, hsa-mir-24-1, hsa-mir-6811, hsa-mir-2110, hsa-mir-4320, hsa-mir-8075, hsa-mir-5690, hsa-mir-4518, hsa-mir-10399, hsa-mir-645, hsa-mir-662, hsa-mir-3686, hsa-mir-3620, hsa-mir-4499,
hsa-mir-3941, hsa-mir-99a, hsa-mir-548aq, hsa-mir-4736, hsa-mir-3922, hsa-mir-4463, hsa-mir-3165, hsa-mir-635, hsa-mir-6788, hsa-mir-7854, hsa-mir-190a, hsa-let-7c, hsa-mir-1825, hsa-mir-568, hsa-mir-3059, hsa-mir-4796, hsa-mir-3160-1

microRNA set: MAFK
